GO term: cellular response to amino acid stimulus
Species: Saccharomyces cerevisiae S288C
Database: Gene Ontology annotations
Description: Any process that results in a change in state or activity of a cell (in terms of movement, secretion, enzyme production, gene expression, etc.) as a result of an amino acid stimulus. An amino acid is a carboxylic acids containing one or more amino groups.
Identifier: GO:0071230
Synonyms: cellular response to amino acid
Parent terms: is a response to amino acid; is a cellular response to acid chemical
Child terms with annotated genes: cellular response to methionine (1); cellular response to histidine (2); cellular response to L-arginine (2)
Aspect: biological process
Evidence codes: IBA biological aspect of ancestor; IEA electronic annotation; IMP mutant phenotype; NAS non-traceable author statement

Genes annotated directly (13):
- ASI1 (putative ubiquitin-protein ligase ASI1): involved in, IMP PMID:17085444; NAS PMID:25236469
- ASI2 (Asi2p): involved in, IMP PMID:17085444; NAS PMID:25236469
- ASI3 (putative ubiquitin-protein ligase ASI3): involved in, IMP PMID:17085444; NAS PMID:25236469
- ECM21 (Ecm21p): involved in, IMP PMID:31658248
- GTR1 (Rag GTPase GTR1): involved in, IMP PMID:26387955
- GTR2 (Gtr2p): involved in, IMP PMID:26387955
- KOG1 (ubiquitin-binding TORC1 subunit KOG1): involved in, IBA
- LDB19 (Ldb19p): involved in, IMP PMID:18976803
- LST4 (Lst4p): involved in, IMP PMID:26387955
- LST7 (Lst7p): involved in, IMP PMID:26387955
- MEH1 (Meh1p): involved in, IEA
- RIM8 (Rim8p): involved in, IMP PMID:31658248
- RSP5 (NEDD4 family E3 ubiquitin-protein ligase): involved in, IMP PMID:31658248

Complexes and other annotated entities (1):
- Asi ubiquitin ligase complex: involved in, NAS PMID:25236469

Further genes annotated to more specific terms (4):
- ALY2 (Aly2p)
- CBF1 (Cbf1p)
- GCN2 (serine/threonine-protein kinase GCN2)
- GCN20 (putative AAA family ATPase GCN20)
